Set: cellulosome
Species: Homo sapiens
Database: Harmonizome dataset COMPARTMENTS Text-mining Protein Localization Evidence Scores
Description: An extracellular multi-enzyme complex containing up to 11 different enzymes aligned on a non-catalytic scaffolding glycoprotein. Functions to hydrolyze cellulose. (Gene Ontology, GO_0043263)
Set type: cellular component
Association: protein-cellular component associations from automated text-mining of biomedical literature
Measurement: association by text-mining

Genes (35):
MANBA, MAN2C1, ACADS, POLG, CEBPD, AK6, SERPINB1, GALP, SRPX2, IFNA2, MED28, SETD7, BRD3, CHD7, MRPL58, GH2, CDR2, CDR1, LAP3, LRBA, IGHV3-30, MAP2K3, DHFR, LEMD3, CELSR3,
HEXB, FN1, GH1, ADSL, SAA1, TPI1, PTMS, CASP7, KIF11, PGK1
